Organism: Homo sapiens
Source: Enrichr library Jensen TISSUES (part 2 of 5)
Set type: genes or proteins expressed in a tissue or cell type
Resource: http://tissues.jensenlab.org/

Genes, continued:
CSRNP3, CSRP1, CSRP2, CSRP3, CST1, CST11, CST3, CST4, CST6, CST7, CST8, CST9, CSTA, CSTB, CSTF1, CSTF2, CSTF2T, CSTF3, CSTPP1, CT45A1, CT45A2, CT45A5, CT47A12, CT47A2, CT47B1,
CT62, CTAG2, CTBP1, CTBP2, CTBS, CTC1, CTCF, CTDNEP1, CTDP1, CTDSP1, CTDSP2, CTDSPL, CTDSPL2, CTF1, CTH, CTHRC1, CTIF, CTNNA1, CTNNA2, CTNNA3, CTNNAL1, CTNNB1, CTNNBIP1, CTNNBL1, CTNND1,
CTNND2, CTNS, CTPS1, CTPS2, CTR9, CTRB1, CTRB2, CTRC, CTSA, CTSB, CTSC, CTSD, CTSF, CTSG, CTSH, CTSK, CTSL, CTSS, CTSV, CTSW, CTSZ, CTTN, CTTNBP2, CTTNBP2NL, CTU1,
CTU2, CTXN1, CTXN2, CUEDC1, CUEDC2, CUL1, CUL2, CUL3, CUL4A, CUL4B, CUL5, CUL7, CUL9, CUTC, CUX2, CWC22, CWC25, CWC27, CWF19L1, CWF19L2, CWH43, CX3CL1, CX3CR1, CXADR, CXCL10,
CXCL11, CXCL12, CXCL14, CXCL16, CXCL2, CXCL8, CXCL9, CXCR1, CXCR2, CXCR4, CXCR5, CXorf38, CXorf58, CXorf66, CXXC1, CXXC4, CXXC5, CYB561, CYB561A3, CYB561D1, CYB561D2, CYB5A, CYB5B, CYB5D1, CYB5D2,
CYB5R1, CYB5R2, CYB5R3, CYB5R4, CYB5R5, CYBA, CYBB, CYBC1, CYBRD1, CYC1, CYCS, CYFIP1, CYFIP2, CYGB, CYLC1, CYLD, CYP19A1, CYP1A1, CYP1B1, CYP20A1, CYP24A1, CYP26B1, CYP27A1, CYP2B6, CYP2C8,
CYP2D6, CYP2E1, CYP2J2, CYP2R1, CYP2U1, CYP2W1, CYP39A1, CYP46A1, CYP4B1, CYP4F11, CYP4F12, CYP4F2, CYP4F22, CYP4F3, CYP4V2, CYP4X1, CYP4Z1, CYP51A1, CYP7B1, CYREN, CYRIA, CYRIB, CYS1, CYSLTR2, CYSRT1,
CYSTM1, CYTH1, CYTH2, CYTH3, CYTH4, CYTIP, CYYR1, CZIB, D2HGDH, D3DNK7, D6REZ9, D6RHG8, DAAM1, DAAM2, DAB1, DAB2, DAB2IP, DACH2, DACT1, DACT2, DACT3, DAD1, DAG1, DAGLA, DAGLB,
DALRD3, DAND5, DAO, DAOA, DAP, DAP3, DAPK1, DAPK2, DAPK3, DAPL1, DAPP1, DARS1, DARS2, DAZAP1, DAZAP2, DBF4, DBF4B, DBI, DBN1, DBNDD1, DBNDD2, DBNL, DBP, DBR1, DBT,
DBX1, DCAF1, DCAF10, DCAF11, DCAF12, DCAF12L1, DCAF12L2, DCAF13, DCAF15, DCAF16, DCAF17, DCAF4, DCAF5, DCAF6, DCAF7, DCAF8, DCAF8L1, DCAKD, DCBLD1, DCBLD2, DCC, DCDC1, DCDC2C, DCHS1, DCHS2,
DCK, DCLK1, DCLK2, DCLRE1A, DCLRE1C, DCN, DCP1B, DCP2, DCPH1, DCPS, DCST1, DCTD, DCTN1, DCTN2, DCTN3, DCTN4, DCTN5, DCTN6, DCTPP1, DCUN1D1, DCUN1D2, DCUN1D3, DCUN1D4, DCUN1D5, DCXR,
DDA1, DDAH1, DDB1, DDB2, DDHD1, DDHD2, DDI2, DDIAS, DDIT3, DDIT4, DDIT4L, DDO, DDOST, DDR2, DDRGK1, DDT, DDTL, DDX1, DDX10, DDX17, DDX18, DDX19A, DDX19B, DDX20, DDX21,
DDX23, DDX24, DDX25, DDX27, DDX28, DDX31, DDX39A, DDX3X, DDX3Y, DDX4, DDX41, DDX42, DDX43, DDX46, DDX47, DDX49, DDX5, DDX50, DDX51, DDX52, DDX53, DDX54, DDX55, DDX56, DDX59,
DDX6, DDX60, DDX60L, DEAF1, DECR1, DECR2, DEDD, DEDD2, DEF8, DEFA1B, DEFB107B, DEFB108B, DEFB112, DEFB113, DEFB114, DEFB116, DEFB119, DEFB121, DEFB124, DEFB125, DEFB131A, DEFB133, DEFB134, DEGS1, DEGS2,
DEK, DELE1, DEMA1, DENND10, DENND1A, DENND1B, DENND2A, DENND2B, DENND2C, DENND2D, DENND3, DENND4A, DENND4B, DENND4C, DENND5A, DENND5B, DENND6A, DENND6B, DENR, DEPDC1B, DEPDC5, DEPDC7, DEPP1, DEPTOR, DERA,
DERL1, DERL2, DERL3, DES, DESI1, DESI2, DET1, DEUP1, DEXI, DFFA, DFFB, DGAT1, DGAT2, DGCR2, DGCR6, DGCR6L, DGCR8, DGKA, DGKD, DGKE, DGKH, DGKI, DGKQ, DGKZ, DGLUCY,
DGUOK, DHAS1, DHCR24, DHCR7, DHDDS, DHFR, DHFR2, DHH, DHODH, DHPS, DHRS1, DHRS11, DHRS12, DHRS13, DHRS3, DHRS4, DHRS4L2, DHRS7, DHRS7B, DHRS7C, DHRS9, DHRSX, DHTKD1, DHX15, DHX29,
DHX30, DHX32, DHX33, DHX34, DHX35, DHX36, DHX37, DHX38, DHX40, DHX57, DHX58, DHX8, DHX9, DIABLO, DIAPH1, DIAPH2, DIAPH3, DICER1, DIDO1, DIMT1, DIO2, DIP2A, DIP2B, DIP2C, DIP2C-AS1,
DIPK1A, DIPK1B, DIPK1C, DIPK2A, DIPK2B, DIRAS1, DIRAS2, DIRAS3, DIS3, DIS3L, DIS3L2, DISC1, DISP1, DISP2, DISP3, DIXDC1, DKC1, DKFZP666M039, DKFZP779J2370, DKK1, DKK2, DKK3, DLAT, DLC1, DLD,
DLEC1, DLEU1, DLG1, DLG2, DLG3, DLG4, DLG5, DLGAP1, DLGAP2, DLGAP3, DLGAP4, DLL1, DLL3, DLL4, DLST, DLX2, DLX3, DLX5, DLX6, DMAC1, DMAC2, DMAC2L, DMAP1, DMBX1, DMC1,
DMD, DMKN, DMP1, DMPK, DMRT2, DMRT3, DMRTA1, DMRTB1, DMTF1, DMTN, DMWD, DMXL1, DMXL2, DNA2, DNAAF1, DNAAF10, DNAAF11, DNAAF2, DNAAF3, DNAAF5, DNAAF6, DNAAF9, DNAH1, DNAH10, DNAH11,
DNAH14, DNAH17, DNAH5, DNAH6, DNAH7, DNAH8, DNAH9, DNAI3, DNAI4, DNAI7, DNAJA1, DNAJA2, DNAJA3, DNAJA4, DNAJB1, DNAJB11, DNAJB12, DNAJB13, DNAJB14, DNAJB2, DNAJB4, DNAJB5, DNAJB6, DNAJB7, DNAJB8,
DNAJB9, DNAJC1, DNAJC10, DNAJC11, DNAJC12, DNAJC13, DNAJC14, DNAJC15, DNAJC16, DNAJC17, DNAJC18, DNAJC19, DNAJC2, DNAJC21, DNAJC24, DNAJC27, DNAJC28, DNAJC3, DNAJC30, DNAJC4, DNAJC5, DNAJC6, DNAJC7, DNAJC8, DNAJC9,
DNAL1, DNAL4, DNALI1, DNASE1, DNASE1L1, DNASE1L3, DNASE2, DNER, DNHD1, DNLZ, DNM1, DNM1L, DNM2, DNMBP, DNMT1, DNMT3A, DNMT3B, DNMT3L, DNPEP, DNPH1, DNTTIP1, DNTTIP2, DOCK1, DOCK10, DOCK11,
DOCK2, DOCK3, DOCK4, DOCK5, DOCK6, DOCK7, DOCK8, DOCK8-AS1, DOCK9, DOHH, DOK1, DOK2, DOK4, DOK5, DOK6, DOK7, DOLK, DOLPP1, DOP1A, DOP1B, DORIP1, DOT1L, DPAGT1, DPCD, DPEP2,
DPF1, DPF2, DPF3, DPH1, DPH2, DPH3, DPH5, DPH6, DPH7, DPM1, DPM2, DPM3, DPP10, DPP4, DPP7, DPP8, DPP9, DPPA2, DPPA4, DPPA5, DPT, DPY19L1, DPY19L2, DPY19L3, DPY19L4,
DPY30, DPYD, DPYSL2, DPYSL3, DPYSL4, DPYSL5, DQX1, DR1, DRAM1, DRAM2, DRAP1, DRC10, DRC11, DRC12, DRC2, DRC3, DRC4, DRC5, DRC7, DRC8, DRC9, DRD1, DRG1, DRG2, DRGX,
DRICH1, DROSHA, DRP2, DSC1, DSC2, DSC3, DSCC1, DSCR4, DSE, DSG1, DSG2, DSG4, DSN1, DSP, DSPP, DST, DSTN, DSTYK, DTD1, DTD2, DTHD1, DTNA, DTNB, DTNBP1, DTWD1,
DTWD2, DTX3, DTX3L, DTX4, DTYMK, DUOX1, DUOXA1, DUOXA2, DUS1L, DUS2, DUS3L, DUS4L, DUSP1, DUSP10, DUSP11, DUSP12, DUSP13B, DUSP14, DUSP15, DUSP16, DUSP18, DUSP19, DUSP2, DUSP22, DUSP23,
DUSP26, DUSP28, DUSP29, DUSP3, DUSP5, DUSP6, DUSP7, DUSP8, DUT, DVL1, DVL2, DVL3, DYDC1, DYDC2, DYM, DYNC1H1, DYNC1I1, DYNC1I2, DYNC1LI1, DYNC1LI2, DYNC2H1, DYNC2I1, DYNC2I2, DYNC2LI1, DYNLL1,
DYNLL2, DYNLRB1, DYNLRB2, DYNLT1, DYNLT2B, DYNLT3, DYRK1A, DYRK1B, DYRK2, DYRK3, DYRK4, DYSF, DZANK1, DZIP1, DZIP1L, DZIP3, E2F1, E2F3, E2F4, E2F5, E2F6, E2F8, E4F1, E7EMW9, E7EN36,
E7ENT1, E7EPV4, E7ER63, E9PE83, E9PJI5, E9PPY9, EAF1, EAF2, EAPP, EARS2, EBAG9, EBF1, EBF2, EBF3, EBF4, EBI3, EBNA1BP2, EBP, EBPL, ECD, ECE1, ECH1, ECHDC1, ECHDC2, ECHDC3,
ECHS1, ECI1, ECI2, ECM1, ECM2, ECPAS, ECRG4, ECSIT, ECT2, ECT2L, EDA, EDA2R, EDAR, EDARADD, EDC3, EDC4, EDDM3A, EDDM3B, EDEM1, EDEM2, EDEM3, EDF1, EDIL3, EDN1, EDN3,
EDNRA, EDNRB, EDRF1, EEA1, EED, EEF1A1, EEF1A2, EEF1AKMT1, EEF1AKMT2, EEF1AKMT3, EEF1B2, EEF1D, EEF1E1, EEF2, EEF2K, EEF2KMT, EEFSEC, EEIG1, EEIG2, EEPD1, EFCAB10, EFCAB11, EFCAB12, EFCAB13, EFCAB14,
EFCAB3, EFCAB5, EFCAB6, EFCAB7, EFCAB8, EFCC1, EFEMP1, EFEMP2, EFHC1, EFHC2, EFHD1, EFHD2, EFL1, EFNA1, EFNA2, EFNA4, EFNA5, EFNB1, EFNB2, EFNB3, EFR3A, EFR3B, EFS, EFTUD2, EGF,
EGFL6, EGFL7, EGFLAM, EGFR, EGLN1, EGLN3, EGR1, EGR2, EGR3, EGR4, EHBP1, EHBP1L1, EHD1, EHD2, EHD3, EHD4, EHF, EHHADH, EHMT1, EI24, EID2, EID2B, EIF1, EIF1AD, EIF1AX,
EIF1AY, EIF1B, EIF2A, EIF2AK1, EIF2AK2, EIF2AK3, EIF2AK4, EIF2B1, EIF2B2, EIF2B3, EIF2B4, EIF2B5, EIF2D, EIF2S1, EIF2S2, EIF2S3, EIF2S3B, EIF3A, EIF3B, EIF3C, EIF3CL, EIF3D, EIF3E, EIF3F, EIF3G,
EIF3H, EIF3I, EIF3J, EIF3K, EIF3L, EIF3M, EIF4A1, EIF4A2, EIF4A3, EIF4B, EIF4E, EIF4E1B, EIF4E2, EIF4E3, EIF4EBP1, EIF4EBP2, EIF4EBP3, EIF4ENIF1, EIF4G1, EIF4G2, EIF4G3, EIF4H, EIF5, EIF5A, EIF5A2,
EIF5B, EIF6, EIPR1, ELAC1, ELAC2, ELAPOR1, ELAPOR2, ELAVL1, ELF1, ELF2, ELF4, ELK1, ELK3, ELK4, ELL, ELL2, ELL3, ELMO1, ELMO2, ELMO3, ELMOD1, ELMOD2, ELMOD3, ELN, ELOA,
ELOA2, ELOA3BP, ELOA3P, ELOB, ELOC, ELOF1, ELOVL1, ELOVL2, ELOVL3, ELOVL5, ELOVL6, ELOVL7, ELP1, ELP2, ELP3, ELP4, ELP5, ELP6, ELSPBP1, EMB, EMC1, EMC10, EMC2, EMC3, EMC4,
EMC6, EMC7, EMC8, EMC9, EMCN, EMD, EME1, EME2, EMID1, EMILIN1, EMILIN2, EMILIN3, EML1, EML2, EML3, EML4, EML5, EML6, EMP1, EMP2, EMP3, EMSY, EMX1, EN1, EN2,
ENAH, ENAM, ENC1, ENDOD1, ENDOG, ENDOV, ENG, ENGASE, ENHO, ENKD1, ENO1, ENO2, ENO3, ENO4, ENOPH1, ENOSF1, ENOX1, ENOX2, ENPEP, ENPP1, ENPP2, ENPP4, ENPP5, ENPP6, ENSA,
ENTHD1, ENTPD1, ENTPD2, ENTPD4, ENTPD5, ENTPD6, ENTPD8, ENTR1, ENTREP1, ENTREP2, ENTREP3, ENY2, EOGT, EOLA1, EOMES, EP300, EP400, EP400P1, EPAS1, EPB41, EPB41L1, EPB41L2, EPB41L3, EPB41L4A, EPB41L4B,
EPB41L5, EPC1, EPC2, EPCAM, EPCIP, EPDR1, EPG5, EPGN, EPHA1, EPHA10, EPHA2, EPHA3, EPHA4, EPHA6, EPHA7, EPHA8, EPHB2, EPHB3, EPHB4, EPHB6, EPHX1, EPHX2, EPHX3, EPHX4, EPM2A,
EPM2AIP1, EPN1, EPN2, EPN3, EPO, EPOR, EPRS1, EPS15, EPS15L1, EPS8, EPS8L1, EPS8L2, EPS8L3, EPSTI1, ERAL1, ERAP1, ERAP2, ERBB2, ERBB3, ERBB4, ERBIN, ERC1, ERC2, ERCC1, ERCC2,
ERCC3, ERCC4, ERCC5, ERCC6L, ERCC6L2, ERCC8, EREG, ERF, ERG, ERG28, ERGIC1, ERGIC2, ERGIC3, ERH, ERI1, ERI2, ERI3, ERICH1, ERICH2, ERICH5, ERICH6B, ERLEC1, ERLIN1, ERLIN2, ERMAP,
ERMARD, ERMN, ERMP1, ERN1, ERN2, ERO1A, ERO1B, ERP29, ERP44, ERRFI1, ERV3-1, ERVFRD-1, ESAM, ESCO1, ESD, ESF1, ESM1, ESPL1, ESPNL, ESR1, ESR2, ESRP1, ESRP2, ESRRA, ESRRB,
ESRRG, ESS2, ESYT1, ESYT2, ESYT3, ETAA1, ETF1, ETFA, ETFB, ETFBKMT, ETFDH, ETFRF1, ETHE1, ETNK1, ETNK2, ETNPPL, ETS1, ETS2, ETV1, ETV3, ETV4, ETV5, ETV6, EVA1A, EVA1B,
EVA1C, EVC, EVC2, EVI2A, EVI2B, EVI5, EVI5L, EVL, EWSR1, EXD2, EXD3, EXO5, EXOC1, EXOC2, EXOC3, EXOC3-AS1, EXOC3L1, EXOC3L2, EXOC4, EXOC5, EXOC6, EXOC6B, EXOC7, EXOC8, EXOG,
EXOSC1, EXOSC10, EXOSC2, EXOSC3, EXOSC4, EXOSC5, EXOSC6, EXOSC7, EXOSC8, EXOSC9, EXT1, EXT2, EXTL1, EXTL2, EXTL3, EYA1, EYA2, EYA3, EYA4, EZH1, EZR, F10, F11R, F12, F13A1,
F13B, F2, F2R, F2RL1, F2Z313, F3, F5, F5H2M6, F5H5A5, F5H898, F7, F8, F8A2, F8WER4, FAABTP, FAAH, FAAP100, FAAP20, FAAP24, FABP12, FABP3, FABP4, FABP5, FABP7, FADD,
FADS1, FADS2, FADS3, FADS6, FAF1, FAF2, FAH, FAHD1, FAHD2A, FAHD2B, FAIM, FAIM2, FAM107A, FAM107B, FAM110A, FAM110B, FAM110C, FAM110D, FAM111A, FAM111B, FAM114A1, FAM114A2, FAM117A, FAM117B, FAM120A,
FAM120A2P, FAM120AOS, FAM120B, FAM120C, FAM124A, FAM131A, FAM131B, FAM133B, FAM135A, FAM135B, FAM13A, FAM13B, FAM13C, FAM149A, FAM149B1, FAM151A, FAM151B, FAM153A, FAM153B, FAM153CP, FAM156A, FAM161A, FAM161B, FAM162A, FAM162B,
FAM167A, FAM167A-AS1, FAM167B, FAM168A, FAM168B, FAM169A, FAM169BP, FAM170A, FAM170B, FAM171A1, FAM171A2, FAM171B, FAM174A, FAM174B, FAM174C, FAM177A1, FAM178B, FAM180A, FAM180B, FAM181B, FAM182B, FAM184A, FAM184B, FAM185A, FAM186A,
FAM186B, FAM187B, FAM193A, FAM193B, FAM194C, FAM199X, FAM204A, FAM209A, FAM209B, FAM20A, FAM20B, FAM20C, FAM216A, FAM216B, FAM217A, FAM217B, FAM219A, FAM219B, FAM21D, FAM220A, FAM221A, FAM221B, FAM222A, FAM222B, FAM227A,
FAM227B, FAM228B, FAM229B, FAM234B, FAM241A, FAM241B, FAM24A, FAM24B, FAM25G, FAM27B, FAM27C, FAM32A, FAM3A, FAM3B, FAM3C, FAM3D, FAM43A, FAM43B, FAM47B, FAM47E, FAM50A, FAM50B, FAM53A, FAM53B, FAM53C,
FAM76A, FAM76B, FAM78A, FAM78B, FAM81A, FAM81B, FAM86B1, FAM86B2, FAM86C1P, FAM89A, FAM89B, FAM8A1, FAM91A1, FAM9A, FAM9B, FAN1, FANCC, FANCD2, FANCE, FANCF, FANCG, FANCI, FANCL, FANCM, FANK1,
FAP, FAR1, FAR2, FARP1, FARP2, FARS2, FARSA, FARSB, FAS, FASN, FASTK, FASTKD1, FASTKD2, FASTKD3, FASTKD4, FASTKD5, FAT1, FAT3, FAT4, FAU, FAXC, FAXDC2, FBF1, FBH1, FBLIM1,
FBLN1, FBLN2, FBLN5, FBLN7, FBN1, FBN2, FBP1, FBP2, FBRS, FBRSL1, FBXL12, FBXL13, FBXL14, FBXL16, FBXL17, FBXL2, FBXL20, FBXL22, FBXL3, FBXL4, FBXL5, FBXL6, FBXL7, FBXL8, FBXO10,
FBXO11, FBXO16, FBXO21, FBXO22, FBXO24, FBXO25, FBXO27, FBXO28, FBXO3, FBXO30, FBXO31, FBXO32, FBXO33, FBXO34, FBXO38, FBXO4, FBXO40, FBXO42, FBXO43, FBXO44, FBXO45, FBXO46, FBXO5, FBXO6, FBXO7,
FBXO8, FBXO9, FBXW10, FBXW10B, FBXW11, FBXW2, FBXW4, FBXW5, FBXW7, FBXW8, FBXW9, FCER1A, FCER1G, FCER2, FCF1, FCGR1A, FCGR2A, FCGR2B, FCGR3A, FCGR3B, FCGRT, FCHO1, FCHO2, FCHSD1, FCHSD2,
FCMR, FCN1, FCN3, FCRL2, FCRL3, FCRL4, FCRL5, FCRLA, FCRLB, FCSK, FDCSP, FDFT1, FDPS, FDX1, FDXR, FECH, FEM1A, FEM1B, FEM1C, FEN1, FER, FER1L6, FERMT1, FERMT2, FERMT3,
FERRY3, FES, FETUB, FEZ1, FEZ2, FFAR2, FFAR4, FGB, FGD1, FGD2, FGD3, FGD4, FGD5, FGD6, FGF1, FGF10, FGF11, FGF12, FGF13, FGF14, FGF18, FGF19, FGF2, FGF7, FGF9,
FGFBP2, FGFR1, FGFR1OP2, FGFR2, FGFR4, FGFRL1, FGGY, FGL1, FGL2, FGR, FH, FHAD1, FHDC1, FHIP1A, FHIP1B, FHIP2A, FHIP2B, FHIT, FHL1, FHL2, FHL3, FHL5, FHOD1, FHOD3, FIBCD1,
FIBIN, FIBP, FICD, FIG4, FIGN, FIGNL1, FILIP1, FILIP1L, FIP1L1, FIRRM, FIS1, FITM1, FITM2, FIZ1, FJX1, FKBP10, FKBP11, FKBP14, FKBP15, FKBP1A, FKBP1B, FKBP1C, FKBP2, FKBP3, FKBP4,
FKBP5, FKBP7, FKBP8, FKBP9, FKRP, FKSG49, FKTN, FLACC1, FLAD1, FLCN, FLG2, FLI1, FLII, FLJ22184, FLNA, FLNB, FLNC, FLOT2, FLRT1, FLRT2, FLRT3, FLT1, FLT3, FLT3LG, FLT4,
FLVCR1, FLVCR2, FLYWCH1, FLYWCH2, FMC1, FMNL1, FMNL2, FMNL3, FMO1, FMO2, FMO3, FMO4, FMO5, FMOD, FMR1, FN1, FN3K, FN3KRP, FNBP1, FNBP1L, FNBP4, FNDC1, FNDC11, FNDC3A, FNDC3B,
FNDC4, FNDC5, FNDC7, FNDC9, FNIP1, FNIP2, FNTA, FOCAD, FOLR2, FOS, FOSB, FOSL1, FOSL2, FOXA3, FOXC1, FOXD3, FOXD4, FOXD4L1, FOXD4L3, FOXD4L4, FOXD4L5, FOXD4L6, FOXJ2, FOXJ3, FOXK2,
FOXM1, FOXN1, FOXN2, FOXN3, FOXN4, FOXO1, FOXO3, FOXO4, FOXP1, FOXP2, FOXP4, FOXQ1, FOXRED1, FOXRED2, FOXS1, FP15737, FPGS, FPR1, FPR3, FRA10AC1, FRAS1, FRAT1, FRAT2, FREM1, FREM2,
FREM3, FRG1, FRG1BP, FRG2, FRG2B, FRG2C, FRK, FRMD1, FRMD3, FRMD4A, FRMD4B, FRMD5, FRMD6, FRMD7, FRMD8, FRMPD1, FRMPD4, FRRS1, FRS2, FRS3, FRY, FRYL, FRZB, FSAF1, FSCN1,
FSD1L, FSD2, FSIP1, FSIP2, FST, FSTL1, FSTL3, FSTL4, FSTL5, FTCD, FTH1, FTL, FTO, FTSJ1, FTSJ3, FUBP1, FUBP3, FUCA1, FUCA2, FUNDC1, FUNDC2, FUOM, FURIN, FUS, FUT1,
FUT2, FUT3, FUT5, FUT6, FUT8, FUZ, FXN, FXR1, FXR2, FXYD2, FXYD3, FXYD5, FXYD6, FXYD7, FYB1, FYB2, FYCO1, FYN, FYRD1, FYTTD1, FZD1, FZD10, FZD2, FZD3, FZD4,
FZD5, FZD6, FZD7, FZD8, FZR1, G0S2, G2E3, G3BP1, G3BP2, G5E958, G5E9X9, G6PC1, G6PC3, G6PD, GAA, GAB1, GAB2, GAB3, GAB4, GABARAP, GABARAPL2, GABARAPL3, GABBR2, GABPA, GABPB1,
GABPB2, GABRA2, GABRA3, GABRA4, GABRA6, GABRB1, GABRB3, GABRD, GABRE, GABRG1, GABRP, GABRR2, GAD2, GADD45A, GADD45B, GADD45G, GADD45GIP1, GAK, GAL, GAL3ST1, GAL3ST4, GALC, GALE, GALK1, GALK2,
GALM, GALNS, GALNT1, GALNT10, GALNT11, GALNT13, GALNT15, GALNT16, GALNT17, GALNT18, GALNT2, GALNT3, GALNT5, GALNT6, GALNT7, GALP, GALR2, GALT, GAMT, GANAB, GANC, GAP43, GAPDH, GAPT, GAPVD1,
GAR1, GAREM1, GARIN1B, GARIN2, GARIN4, GARIN5A, GARIN5B, GARIN6, GARNL3, GARRE1, GARS1, GART, GAS1, GAS2, GAS2L1, GAS2L2, GAS2L3, GAS6, GAS7, GASK1A, GASK1B, GATA1, GATA2, GATA3, GATA4,
GATA6, GATAD1, GATAD2A, GATAD2B, GATB, GATC, GATD1, GATM, GBA1, GBA2, GBE1, GBF1, GBGT1, GBP1, GBP2, GBP3, GBP4, GBP5, GBP7, GBX1, GC, GCA, GCAT, GCC1, GCC2,
GCDH, GCFC2, GCG, GCH1, GCHFR, GCK, GCKR, GCLC, GCLM, GCN1, GCNT1, GCNT2, GCNT7, GCOM1, GCSAML, GCSH, GDA, GDAP1, GDAP2, GDE1, GDF10, GDF11, GDF15, GDF2, GDF5,
GDF6, GDI1, GDI2, GDNF, GDPD3, GDPD5, GDPGP1, GEM, GEMIN2, GEMIN4, GEMIN5, GEMIN6, GEMIN7, GEMIN8, GEN1, GET1, GET3, GET4, GFAP, GFER, GFI1, GFI1B, GFM1, GFM2, GFOD1,
GFOD2, GFPT1, GFPT2, GFRA1, GFRA2, GFRA3, GFRAL, GFUS, GGA1, GGA2, GGA3, GGACT, GGCT, GGCX, GGH, GGN, GGNBP2, GGPS1, GGT1, GGT5, GGT6, GGT7, GHDC, GHITM, GHR,
GHRH, GHRL, GID4, GID8, GIGYF1, GIGYF2, GIMAP1, GIMAP2, GIMAP4, GIMAP5, GIMAP6, GIMAP7, GIMAP8, GIN1, GINM1, GINS3, GINS4, GIP, GIPC1, GIPC3, GIPR, GIT1, GIT2, GJA1, GJA10,
GJA3, GJA4, GJA5, GJA9, GJB1, GJB2, GJB6, GJC1, GJC3, GJD3, GJD4, GK, GK2, GK5, GKAP1, GKN2, GLA, GLB1, GLB1L, GLB1L2, GLCCI1, GLCE, GLDN, GLE1, GLG1,
GLI2, GLI3, GLIPR1, GLIPR1L2, GLIPR2, GLIS1, GLIS2, GLIS3, GLMN, GLMP, GLO1, GLOD4, GLP1R, GLP2R, GLRA1, GLRA2, GLRB, GLRX, GLRX2, GLRX3, GLRX5, GLS, GLS2, GLT1D1, GLT6D1,
GLT8D1, GLT8D2, GLTP, GLTPD2, GLUD1, GLUD2, GLUL, GLYATL2, GLYATL3, GLYCTK, GLYR1, GM2A, GMCL1, GMDS, GMEB1, GMEB2, GMFB, GMFG, GMIP, GMNC, GMNN, GMPPA, GMPPB, GMPR, GMPR2,
GMPS, GNA11, GNA12, GNA13, GNA14, GNA15, GNAI1, GNAI2, GNAI3, GNAL, GNAO1, GNAQ, GNAS, GNAT2, GNAZ, GNB1, GNB1L, GNB2, GNB3, GNB4, GNB5, GNE, GNG10, GNG11, GNG12,
GNG2, GNG5, GNG5B, GNG7, GNL2, GNL3, GNL3L, GNLY, GNPAT, GNPDA1, GNPDA2, GNPNAT1, GNPTAB, GNPTG, GNRH1, GNS, GOLGA1, GOLGA2, GOLGA3, GOLGA4, GOLGA5, GOLGA6L2, GOLGA7, GOLGA7B, GOLGA8A,
GOLGA8B, GOLGA8K, GOLGA8N, GOLGA8O, GOLGA8Q, GOLGA8R, GOLGB1, GOLIM4, GOLM1, GOLM2, GOLPH3, GOLPH3L, GOLT1B, GON4L, GON7, GOPC, GORAB, GORASP1, GORASP2, GOSR1, GOSR2, GOT1, GOT1L1, GOT2, GP2,
GPAA1, GPALPP1, GPAM, GPAT2, GPAT3, GPAT4, GPATCH1, GPATCH11, GPATCH2, GPATCH2L, GPATCH3, GPATCH4, GPATCH8, GPBP1, GPBP1L1, GPC1, GPC2, GPC3, GPC4, GPC6, GPCPD1, GPD1, GPD1L, GPD2, GPER1,
GPHN, GPHRB, GPI, GPIHBP1, GPKOW, GPLD1, GPM6A, GPM6B, GPN2, GPN3, GPNMB, GPR107, GPR108, GPR132, GPR135, GPR137, GPR137B, GPR137C, GPR139, GPR146, GPR148, GPR149, GPR15, GPR150, GPR152,
GPR153, GPR155, GPR156, GPR157, GPR158, GPR160, GPR161, GPR17, GPR173, GPR174, GPR176, GPR180, GPR183, GPR19, GPR22, GPR27, GPR31, GPR34, GPR39, GPR4, GPR50, GPR61, GPR62, GPR63, GPR78,
GPR82, GPR84, GPR85, GPR88, GPRASP1, GPRASP2, GPRASP3, GPRC5A, GPRC5B, GPRC5C, GPRIN1, GPRIN2, GPRIN3, GPS1, GPS2, GPSM1, GPSM2, GPT, GPT2, GPX1, GPX2, GPX3, GPX4, GPX7, GPX8,
GRAMD1A, GRAMD1B, GRAMD2A, GRAMD2B, GRAMD4, GRAP, GRAP2, GRAPL, GRB10, GRB14, GRB2, GRB7, GREB1, GREB1L, GRHL1, GRHL2, GRHPR, GRIA1, GRIA3, GRID1, GRID2, GRIK1, GRIK2, GRIK3, GRIK5,
GRIN2A, GRIN2C, GRIN2D, GRINA, GRIP1, GRIPAP1, GRK2, GRK3, GRK4, GRK5, GRK6, GRK7, GRM1, GRM4, GRM5, GRM7, GRN, GRPEL1, GRPEL2, GRSF1, GRTP1, GRWD1, GRXCR2, GSAP, GSDMA,
GSDMB, GSDMD, GSDME, GSE1, GSG1, GSG1L, GSK3A, GSK3B, GSKIP, GSN, GSPT1, GSPT2, GSR, GSS, GSTA1, GSTA2, GSTA3, GSTA4, GSTA5, GSTCD, GSTK1, GSTM1, GSTM2, GSTM3, GSTM4,
GSTM5, GSTO1, GSTP1, GSTT1, GSTT2B, GSTZ1, GTF2A1, GTF2A2, GTF2B, GTF2E1, GTF2E2, GTF2F1, GTF2F2, GTF2H1, GTF2H2, GTF2H2C, GTF2H3, GTF2I, GTF2IRD1, GTF2IRD2, GTF2IRD2B, GTF3A, GTF3C1, GTF3C2, GTF3C3,
GTF3C4, GTF3C5, GTF3C6, GTPBP1, GTPBP10, GTPBP2, GTPBP3, GTPBP4, GTPBP6, GTPBP8, GTSF1, GTSF1L, GUCA1B, GUCA1C, GUCD1, GUCY1A1, GUCY1A2, GUCY1B1, GUCY2C, GUCY2F, GUF1, GUK1, GULP1, GUSB, GXYLT1,
GXYLT2, GYG1, GYG2, GYPA, GYPC, GYS1, GZF1, GZMA, GZMH, GZMK, H1-0, H1-1, H1-10, H1-2, H1-3, H1-4, H1-5, H1-7, H1-8, H2AC1, H2AC12, H2AC14, H2AC17, H2AC19, H2AC20,
H2AC21, H2AC25, H2AC6, H2AC7, H2AC8, H2AP, H2AX, H2AZ1, H2AZ2, H2BC1, H2BC11, H2BC12, H2BC13, H2BC14, H2BC15, H2BC17, H2BC18, H2BC21, H2BC26, H2BC3, H2BC5, H2BC7, H2BC9, H2BW1, H2BW2,
H3-3A, H3-4, H3-5, H3BQZ7, H3C10, H3C15, H4C13, H4C7, H6PD, H7BYR5, HAAO, HABP4, HACD1, HACD2, HACD3, HACE1, HACL1, HACL2, HADH, HADHA, HADHB, HAGH, HAGHL, HAL, HAMP,
HAND1, HAND2, HAO2, HAP1, HAPLN1, HAPLN3, HAPLN4, HAPSTR1, HARBI1, HARS1, HARS2, HASPIN, HAT1, HAUS1, HAUS2, HAUS3, HAUS4, HAUS5, HAUS6, HAUS7, HAUS8, HAVCR2, HAX1, HBA1, HBB,
HBEGF, HBP1, HBS1L, HCAR2, HCCS, HCFC1, HCFC1R1, HCFC2, HCK, HCLS1, HCN1, HCN2, HCN3, HCN4, HCRT, HCST, HDAC1, HDAC10, HDAC11, HDAC2, HDAC3, HDAC4, HDAC5, HDAC6, HDAC7,
HDAC8, HDAC9, HDC, HDDC2, HDDC3, HDGF, HDGFL2, HDGFL3, HDHD2, HDHD3, HDHD5, HDIP1, HDLBP, HDX, HEATR1, HEATR3, HEATR4, HEATR5A, HEATR5B, HEATR6, HEATR9, HEBP1, HEBP2, HECA, HECTD1,
HECTD2, HECTD3, HECTD4, HECW1, HECW2, HEG1, HELLS, HELQ, HELT, HELZ, HELZ2, HEMK1, HEMK2, HEPACAM2, HEPH, HEPN1, HERC1, HERC2, HERC3, HERC4, HERC5, HERC6, HERPUD1, HERPUD2, HES1,
HES2, HES3, HES4, HEXA, HEXB, HEXD, HEXIM1, HEXIM2, HEY1, HEY2, HEYL, HFE, HFM1, HGF, HGFAC, HGH1, HGS, HGSNAT, HHAT, HHATL, HHEX, HHIP, HHLA1, HHLA2, HIBADH,
HIBCH, HIC1, HIC2, HID1, HIF1A, HIF1AN, HIF3A, HIGD1B, HIGD2A, HIGD2B, HIKESHI, HILPDA, HINFP, HINT1, HINT2, HINT3, HIP1, HIP1R, HIPK1, HIPK2, HIPK3, HIPK4, HIRIP3, HIVEP1, HIVEP2,
HIVEP3, HJURP, HJV, HK1, HK2, HK3, HKDC1, HLA-C, HLA-DRB5, HLCS, HLF, HLTF, HLX, HM13, HMBOX1, HMCES, HMCN1, HMCN2, HMG20A, HMG20B, HMGA1, HMGA2, HMGB1, HMGB2, HMGB3,
HMGCL, HMGCLL1, HMGCR, HMGCS1, HMGCS2, HMGN1, HMGN2, HMGN3, HMGN4, HMGN5, HMGXB3, HMGXB4, HMMR, HMOX1, HMOX2, HMSD, HMX2, HNF1A, HNF1B, HNF4A, HNF4G, HNMT, HNRNPA0, HNRNPA2B1, HNRNPA3,
HNRNPAB, HNRNPC, HNRNPD, HNRNPDL, HNRNPF, HNRNPH1, HNRNPH3, HNRNPK, HNRNPL, HNRNPLL, HNRNPM, HNRNPR, HNRNPU, HNRNPUL1, HNRNPUL2, HOGA1, HOMER1, HOMER2, HOMER3, HOMEZ, HOOK1, HOOK2, HOOK3, HOPX, HOXA4,
HOXA5, HOXA9, HOXB1, HOXB3, HOXB6, HOXB9, HOXC10, HOXC11, HOXC13, HOXC5, HOXC8, HP1BP3, HPCAL1, HPDL, HPF1, HPGD, HPGDS, HPN, HPRT1, HPS1, HPS3, HPS4, HPS5, HPS6, HPSE,
HPSE2, HPX, HR, HRAS, HRC, HRG, HRH1, HRH2, HRH4, HRK, HRNR, HROB, HS1BP3, HS2ST1, HS3ST1, HS3ST2, HS6ST1, HS6ST3, HSBP1, HSBP1L1, HSCB, HSD11B1, HSD11B1L, HSD11B2, HSD17B10,
HSD17B11, HSD17B12, HSD17B14, HSD17B3, HSD17B4, HSD17B6, HSD17B7, HSD3B1, HSD3B2, HSD3B7, HSDL1, HSDL2, HSDL2-AS1, HSF1, HSF2, HSF4, HSF5, HSFX2, HSH2D, HSP90AA1, HSP90AB1, HSP90B1, HSPA12A, HSPA12B, HSPA13,
HSPA14, HSPA2, HSPA4, HSPA4L, HSPA5, HSPA6, HSPA8, HSPA9, HSPB1, HSPB2, HSPB3, HSPB6, HSPB7, HSPB8, HSPBAP1, HSPBP1, HSPD1, HSPE1, HSPG2, HSPH1, HTATIP2, HTATSF1, HTN1, HTN3, HTR1A,
HTR1D, HTR1E, HTR2B, HTR2C, HTR3B, HTR4, HTR7, HTRA1, HTRA2, HTRA3, HTT, HUNK, HUS1, HUWE1, HVCN1, HYAL1, HYAL2, HYAL4, HYCC1, HYCC2, HYDIN, HYI, HYKK, HYLS1, HYOU1,
HYPK, I3L0F6, I3L0H9, IAH1, IARS1, IARS2, IBA57, IBA57-DT, IBTK, ICA1, ICA1L, ICAM1, ICAM2, ICAM3, ICAM5, ICE1, ICE2, ICMT, ICOS, ICOSLG, ID1, ID2, ID3, ID4, IDE,
IDH1, IDH2, IDH3A, IDH3B, IDH3G, IDI1, IDI2, IDNK, IDO1, IDS, IDUA, IER2, IER3IP1, IER5, IER5L, IFFO1, IFFO2, IFI16, IFI27, IFI27L1, IFI27L2, IFI30, IFI35, IFI44, IFI44L,
IFI6, IFIH1, IFIT1, IFIT2, IFIT3, IFIT5, IFITM1, IFITM2, IFITM3, IFITM5, IFNAR1, IFNB1, IFNG, IFNGR1, IFNGR2, IFNLR1, IFRD1, IFRD2, IFT122, IFT140, IFT172, IFT20, IFT22, IFT25, IFT27,
IFT38, IFT43, IFT46, IFT52, IFT54, IFT56, IFT57, IFT70A, IFT70B, IFT74, IFT80, IFT81, IFT88, IFTAP, IGBP1, IGDCC3, IGF1, IGF1R, IGF2, IGF2BP1, IGF2BP2, IGF2BP2-AS1, IGF2BP3, IGF2R, IGFALS,
IGFBP1, IGFBP2, IGFBP3, IGFBP4, IGFBP5, IGFBP6, IGFBP7, IGFL2, IGFLR1, IGHMBP2, IGIP, IGLON5, IGSF1, IGSF10, IGSF11, IGSF22, IGSF23, IGSF3, IGSF5, IGSF6, IGSF8, IGSF9, IGSF9B, IHH, IHO1,
IK, IKBIP, IKBKB, IKBKE, IKBKE-AS1, IKBKG, IKZF2, IKZF3, IKZF4, IKZF5, IL10, IL10RA, IL10RB, IL11RA, IL12RB2, IL13, IL13RA1, IL15, IL15RA, IL16, IL17A, IL17D, IL17RA, IL17RC, IL17RD,
IL17RE, IL18, IL18BP, IL18R1, IL18RAP, IL1A, IL1R1, IL1R2, IL1RAP, IL1RAPL1, IL1RAPL2, IL20, IL20RA, IL20RB, IL21R, IL22RA2, IL24, IL27RA, IL2RB, IL2RG, IL32, IL33, IL33R, IL34, IL36A,
IL36B, IL36R, IL36RN, IL37, IL38, IL3RA, IL40, IL4R, IL5RA, IL6, IL6R, IL6ST, IL7, IL9R, ILDR1, ILDR2, ILF2, ILF3, ILK, ILKAP, ILRUN, IMMP1L, IMMP2L, IMMT, IMP3,
IMP4, IMPA1, IMPA2, IMPACT, IMPDH1, IMPDH2, INA, INAVA, INCA1, INCENP, INF2, ING1, ING2, ING3, ING4, ING5, INHA, INHBA, INHBB, INHBE, INIP, INKA1, INKA2, INO80, INO80C,
INO80D, INO80E, INPP1, INPP4A, INPP4B, INPP5A, INPP5B, INPP5D, INPP5E, INPP5F, INPP5J, INPP5K, INPPL1, INSIG1, INSIG2, INSM2, INSR, INSRR, INSYN1, INTS1, INTS10, INTS11, INTS12, INTS13, INTS14,
INTS15, INTS2, INTS3, INTS4, INTS5, INTS6, INTS6L, INTS7, INTS8, INTS9, INTU, INVS, IP6K1, IP6K2, IP6K3, IPCEF1, IPMK, IPO11, IPO13, IPO4, IPO5, IPO7, IPO8, IPO9, IPPK,
IQCB1, IQCC, IQCE, IQCF5, IQCH, IQCJ, IQCK, IQGAP1, IQGAP2, IQGAP3, IQSEC1, IQSEC2, IQUB, IRAG1, IRAG2, IRAK1, IRAK1BP1, IRAK2, IRAK3, IRAK4, IREB2, IRF1, IRF2, IRF2BP1, IRF2BP2

Set: Cardiac_muscle
